Relations of Homo sapiens SPIB in MSigDB transcription factor motif sets, through Pathway Commons

SPIB has its expression controlled by AHR; CBFA2T2; CBFA2T3; CEBPA; CEBPB; CEBPD; DBP; EBF2; ELF2; ETS1; ETS2; ETV7; FOXA1; HLF; MAZ; MEF2A; MEIS1; NHLH1; OR5I1; POU2F1; REPIN1; RUNX1; RUNX2; TCF3.